Organism: Homo sapiens
Source: ChEA3 tissue library, liver
Content: genes co-expressed with the factor in samples of this tissue

Co-expressed genes (300):
VEGFA, PI15, PRRX1, IL24, MROH9, CHI3L2, ANGPTL4, CCN4, OLAH, FBXO32, HILPDA, GFPT2, LEP, AOC2, IGFBP5, MMP19, CEMIP, HAS1, GAS1, RFX8, STAC2, MEDAG, TIMP1, TGFBI, CLMP,
PPP1R14C, INHBA, NRXN2, MMP3, CSF3, TTC4P1, HTRA3, ADAMTS4, XYLT1, CPM, ERMN, ITGA10, P4HA3, ITGA5, TNFAIP6, DNAH10, IER3, MYBPH, CFAP96, SLAMF8, APOD, RHOQ, DCN, ADM, COL6A2,
PPP1R18, WDR86, ADPRHL1, DDIT4, KLF7, KRTAP21-2, GALNT15, MMP2, CER1, RP11-540B6.3, FTLP15, AC073621.2, HSPB2, RP11-132M7.2, MCHR1, COL6A3, IL1A, POSTN, AC090283.3, SUSD6, NOTCH3, NODAL, DLG4, ADAM12, DENND3,
SLAMF9, ENO2, GARIN5B, PMS2CL, TRAF3IP2, KDM3A, TSHB, HAS2, RHCG, SYN2, TBC1D3E, PHC2, RP11-155G14.5, EN1, GLDN, ELL2, STC1, FAM219A, PHF21A, CA12, RP11-168P6.2, BCL6B, HK2, ACAN, RHOJ,
PFKFB3, NUMB, ISLR, NFIL3, CXCL8, TREM1, TWIST1, DCSTAMP, FLT1, BHLHE40, RCAN1, ABI3BP, SNAI1, ARHGEF19, RCN3, SAT1, GNRH1, CBLB, NBL1, UPP1, EMP1, HSPG2, LIMS4, RNF19B, RPSAP52,
SH3PXD2B, TNC, ALOX15B, ZC3H12A, SULF1, LCN1, RELA, FMNL3, RNASE9, CDH13, COL7A1, AMPD3, FNBP4, TNFAIP3, KLF17, HECA, LHX6, GGTLC4P, SPRY3, INSL5, PPFIA4, PTPN1, CCDC177, LEFTY2, STON1,
JMY, HAPLN3, PGF, IL1R1, ZFP36L1, MMP14, RP11-756P10.7, IL6, MMP13, LDHA, SIRPA, DNAJB5, RLF, SPOCD1, BGN, ADAMTS7, TNS1, SELE, SPRED3, RIPK2, CLK1, STK39, ADAMTS2, MT2A, SPRY4,
STK38L, GIPR, PDGFB, TFPI2, ELL, LMCD1, IRAK3, SPOCK1, RP1-229K20.5, SMTN, ZEB1, CSGALNACT2, SNX9, OSMR, TMEM87A, NMB, RHOQP2, PSMA6P3, NPHP3, FBLN7, RP11-314N13.10, CXCL3, PFKFB4, DIXDC1, OSBPL5,
NAV1, NDP, PDGFRA, BTN2A1, LRRC10B, PLIN2, SMAD7, APOL2, HTRA1, PRDM1, DOCK6, TIPE3, FBXO39, FEM1C, GGNBP2, OTX2, SAMD8, GLRX, NBPF10, PTGS2, SHOX2, MRGPRX3, THBS2, GPR84, NYAP1,
MSANTD2, GNB3, ETV3L, KCNK2, MSL1, SESTD1, LMBR1L, GPR173, ICAM1, RP1-20N18.10, IGFBP4, TMEM255B, PHF13, RPGR, GAB2, DEPP1, COL5A3, SIN3B, CSNK1E, POPDC1, CACNB1, GLIS3, PPP4R1L, ZBTB43, STEAP2,
PLAUR, RP11-758I14.3, DPYSL4, GJA1, PTPN12, CYBRD1, SLC9A5, PHF1, SETD5, ITPRIP, JMJD6, OR7E101P, IL4R, RNMT, SOCS3, POPDC3, PCNX1, ROS1, COL6A1, HSPB2-C11orf52, UCN2, FN1, RAB13, TLR2, ARFGAP3,
LRRFIP1, JCAD, PTPRG, SNED1, SLC26A6, AC011225.1, TUT7, SIPA1L1, SBSN, SERPINE1, GADD45B, CD93, ZNF558, DDX3Y, ADGRL4, PDE8A, SLCO2A1, FOSL2, P4HA1, EFL1, POFUT2, SAFB2, BHLHE41, TGFB1, STC2

Transcription factor: BCL6 (BCL6 transcription repressor)
